HOXA2 (Homo sapiens): relations recorded in MSigDB transcription factor motif sets

HOXA2 has its expression controlled by AR; CDX2; CEBPA; CUX1; DBP; EGR1; EGR4; ESRRA; FOXC1; FOXO1; FOXO4; GATA3; GFI1; GTF2A1; GTF2A2; HIF1A; HNF4A; IL10; KAT2B; LEF1; LHX3; MAZ; MECOM; MEF2A; MEIS1.
HOXA2 has its expression controlled by MYB; MYOD1; MYOG; NF1; NR3C1; PBX1; PCBP1; PGR; PITX2; POU1F1; POU6F1; SOX5; SOX9; SREBF1; STAT5A; STAT5B; STAT6; TCF4; TGIF1; TP53; VDR; VSX1; YY1; ZEB1; ZNF384.